Organism: Homo sapiens
Source: Harmonizome dataset HMDB Metabolites of Enzymes
Set type: metabolite
Association: protein-metabolite associations by manual literature curation
Measurement: association by literature curation

Genes (77):
PNPLA6, MOGAT2, PITPNA, ARFGAP1, CHPT1, ATP9A, LYPLA1, PLA2G3, ATP8B3, CHKA, PLA2G2D, PTDSS1, PLA2G4E, ABCB4, PLA2G4A, LRAT, PEMT, PLA2G4B, ATP11C, PLD6, PLB1, ATP10A, APOA5, PITPNM2, PLA2G5,
PITPNB, ATP8B2, LPCAT1, ATP11B, PLSCR5, PLTP, PITPNM3, PLSCR1, PCYT1B, PLD3, LPCAT3, PLA2G10, PITPNM1, PLSCR2, ATP11A, PLSCR4, PLA2G4F, CLC, LYPLA2, PLA2G4D, SCGB1A1, LPCAT2, ATP8A1, SGMS1, PLA2G6,
PCTP, SGMS2, PLA2G2C, ATP10D, PLA2G1B, PLA2G4C, PLA2G12B, PEBP1, BDH1, PLA2G15, ATP10B, PLD1, ATP8A2, PLA2G2F, PLD2, PCYT1A, ATP8B1, PEBP4, PLSCR3, PLA2G2A, PLD4, ATP8B4, LCAT, PLA2G12A, PLA2G2E,
CEPT1, PLCD3

Set: PC(20:2(11Z,14Z)/20:5(5Z,8Z,11Z,14Z,17Z))
Link: http://www.hmdb.ca/metabolites/HMDB08347
